Set: MYOZ2
Species: Homo sapiens
Database: Harmonizome dataset Pathway Commons Protein-Protein Interactions
Description: myozenin 2. The protein encoded by this gene belongs to a family of sarcomeric proteins that bind to calcineurin, a phosphatase involved in calcium-dependent signal transduction in diverse cell types. These family members tether calcineurin to alpha-actinin at the z-line of the sarcomere of cardiac and skeletal muscle cells, and thus they are important for calcineurin signaling. Mutations in this gene cause cardiomyopathy familial hypertrophic type 16, a hereditary heart disorder. [provided by RefSeq, Aug 2011] (NCBI Entrez Gene Database, 51778)
Link: http://www.ncbi.nlm.nih.gov/gene/51778
Set type: interacting protein
Association: protein-protein associations from low-throughput or high-throughput protein-protein interaction data
Measurement: association by data aggregation

Genes (12):
- PDLIM3 (PDZ and LIM domain 3)
- PPP3CB (protein phosphatase 3 catalytic subunit beta)
- MYB (MYB proto-oncogene, transcription factor)
- ACTN4 (actinin alpha 4)
- EWSR1 (EWS RNA binding protein 1)
- ACTN2 (actinin alpha 2)
- ZDHHC17 (zDHHC palmitoyltransferase 17)
- TCAP (titin-cap)
- FLNC (filamin C)
- LDB3 (LIM domain binding 3)
- ACTN1 (actinin alpha 1)
- PPP3CA (protein phosphatase 3 catalytic subunit alpha)
